large ribosomal subunit
Rattus norvegicus, Gene Ontology annotations

The larger of the two subunits of a ribosome. Two sites on the ribosomal large subunit are involved in translation, namely the aminoacyl site (A site) and peptidyl site (P site).

Identifier: GO:0015934
Synonyms: ribosomal large subunit
Parent terms: is a ribosomal subunit
Child terms with annotated genes: organellar large ribosomal subunit (54); cytosolic large ribosomal subunit (187)
Aspect: cellular component
Evidence codes: IDA direct assay; IEA electronic annotation; ISO sequence orthology

Genes annotated directly (2):
- Rpl4 (ribosomal protein L4): part of, IDA PMID:15684048
- Rbm3 (RNA binding motif protein 3): colocalizes with, IDA PMID:15684048

Genes annotated directly: part of, ISO (20):
- LOC100910017 (60S ribosomal protein L31-like)
- LOC102550734 (60S ribosomal protein L31-like)
- LOC120093557 (60S ribosomal protein L31-like)
- Mgat2 (alpha-1,6-mannosyl-glycoprotein 2-beta-N-acetylglucosaminyltransferase)
- Npm1 (nucleophosmin 1)
- Rpl10 (ribosomal protein L10)
- Rpl11 (ribosomal protein L11)
- Rpl23 (ribosomal protein L23)
- Rpl27 (ribosomal protein L27)
- Rpl29 (ribosomal protein L29)
- Rpl31 (ribosomal protein L31)
- Rpl31l12 (ribosomal protein L31 like 12)
- Rpl31l15 (ribosomal protein L31 like 15)
- Rpl31l2 (ribosomal protein L31-like 2)
- Rpl31l7 (ribosomal protein L31 like 7)
- Rpl31l9 (ribosomal protein L31 like 9)
- Rpl32 (ribosomal protein L32)
- Rpl35 (ribosomal protein L35)
- Rpl6 (ribosomal protein L6)
- Uba52 (ubiquitin A-52 residue ribosomal protein fusion product 1)

Genes annotated directly: part of, IEA (28):
- LOC108351703 (60S ribosomal protein L27a-like)
- LOC120100542 (60S ribosomal protein L17-like)
- LOC120100611 (39S ribosomal protein L30, mitochondrial-like)
- LOC120100647 (60S ribosomal protein L17-like)
- LOC120102453 (60S ribosomal protein L17-like)
- LOC134486536 (large ribosomal subunit protein uL22-like)
- Mrpl1 (mitochondrial ribosomal protein L1)
- Mrpl15 (mitochondrial ribosomal protein L15)
- Mrpl22 (mitochondrial ribosomal protein L22)
- Mrpl30 (mitochondrial ribosomal protein L30)
- Mrpl32 (mitochondrial ribosomal protein L32)
- Rpl10a (ribosomal protein L10A)
- Rpl10al1 (ribosomal protein L10A like 1)
- Rpl10al2 (ribosomal protein L10A like 2)
- Rpl10al3 (ribosomal protein L10A like 3)
- Rpl13a (ribosomal protein L13A)
- Rpl17 (ribosomal protein L17)
- Rpl17-ps11 (ribosomal protein L17, pseudogene 11)
- Rpl17l3 (ribosomal protein L17 like 3)
- Rpl17l5 (ribosomal protein L17 like 5)
- Rpl26 (ribosomal protein L26)
- Rpl27a (ribosomal protein L27A)
- Rpl27al2 (ribosomal protein L27A like 2)
- Rpl27al3 (ribosomal protein L27A like 3)
- Rpl27al5 (ribosomal protein L27A like 5)
- Rpl27al7 (ribosomal protein L27A like 7)
- Rpl8 (ribosomal protein L8)
- Rpl8l1 (ribosomal protein L8 like 1)

Further genes annotated to more specific terms (197):
AABR07007121.1, AABR07016623.1, AABR07026048.1, AABR07034641.1, AABR07049918.1, AABR07058937.1, AC128901.1, ENSRNOG00000064315, ENSRNOG00000066539, ENSRNOG00000069707, Gadd45gip1, LOC100359613, LOC100360522, LOC100361259, LOC100364427, LOC100910714, LOC100912027, LOC102550668, LOC102555453, LOC103690796, LOC108350082, LOC108350588, LOC120093238, LOC120093247, LOC120095270,
LOC120095889, LOC120096991, LOC120097744, LOC120098629, LOC120099964, LOC120100003, LOC120103572, LOC134478854, LOC134480154, LOC134480185, LOC134480273, LOC134480302, LOC134480579, LOC134480843, LOC134483817, LOC134484045, LOC134484054, LOC134484062, LOC134484088, LOC134485591, LOC134485599, LOC134485939, LOC134486107, LOC134486414, LOC134486654,
LOC134486984, LOC148000303, Mrpl10, Mrpl11, Mrpl12, Mrpl13, Mrpl14, Mrpl16, Mrpl17, Mrpl18, Mrpl19, Mrpl2, Mrpl20, Mrpl21, Mrpl23, Mrpl24, Mrpl27, Mrpl28, Mrpl3, Mrpl33, Mrpl34, Mrpl35, Mrpl36, Mrpl37, Mrpl38,
Mrpl39, Mrpl4, Mrpl40, Mrpl41, Mrpl41l1, Mrpl42, Mrpl42l1, Mrpl43, Mrpl44, Mrpl45, Mrpl46, Mrpl47, Mrpl48, Mrpl49, Mrpl50, Mrpl51, Mrpl52, Mrpl53, Mrpl54, Mrpl55, Mrpl57, Mrpl58, Mrpl9, Mrps18a, Mrps30,
Rpl10-ps14, Rpl10l, Rpl12, Rpl12l2, Rpl13, Rpl14, Rpl14l2, Rpl15, Rpl15l1, Rpl15l3, Rpl18, Rpl18a, Rpl18al1, Rpl19, Rpl19l4, Rpl21, Rpl21l1, Rpl21l2, Rpl21l3, Rpl21l6, Rpl22, Rpl23a, Rpl23al1, Rpl23al4, Rpl23al6,
Rpl23al7, Rpl23al9, Rpl24, Rpl24l1, Rpl27l1, Rpl27l2, Rpl27l7, Rpl28, Rpl28l2, Rpl28l4, Rpl3, Rpl30, Rpl30l1, Rpl30l2, Rpl30l3, Rpl32l2, Rpl32l5, Rpl34, Rpl34l1, Rpl34l2, Rpl35a, Rpl35al5, Rpl35al6, Rpl35al7, Rpl35al8,
Rpl35l1, Rpl35l2, Rpl36, Rpl36a, Rpl36al1, Rpl36l2, Rpl36l3, Rpl36l5, Rpl36l6, Rpl36l7, Rpl37, Rpl37a, Rpl37l1, Rpl37l2, Rpl37l4, Rpl38, Rpl38l1, Rpl38l3, Rpl38l4, Rpl38l5, Rpl39, Rpl39l1, Rpl39l2, Rpl39l3, Rpl39l4,
Rpl3l, Rpl41, Rpl5, Rpl7, Rpl7a, Rpl7l1, Rpl9, Rplp0, Rplp0l1, Rplp1, Rplp1l1, Rplp2, Rplp2l2, Rplp2l3, Rps12, Rps12l1, Rps12l12, Rps12l2, Rps12l7, Rps12l8, Rps29-ps20, Zcchc17
